amino acid catabolic process
Macaca mulatta, Gene Ontology annotations

The chemical reactions and pathways resulting in the breakdown of amino acids, organic acids containing one or more amino substituents.

Identifier: GO:0009063
Synonyms: amino acid breakdown; amino acid catabolism; amino acid degradation; cellular amino acid catabolic process
Parent terms: is a amino acid metabolic process; is a catabolic process
Child terms with annotated genes: L-arginine catabolic process (7); L-asparagine catabolic process (1); L-aspartate catabolic process (2); L-glutamate catabolic process (4); L-glutamine catabolic process (5); glycine catabolic process (3); L-histidine catabolic process (5); L-phenylalanine catabolic process (6); L-proline catabolic process (5); L-serine catabolic process (5); L-threonine catabolic process (4); L-tryptophan catabolic process (9); L-tyrosine catabolic process (5); L-ornithine catabolic process (1); branched-chain amino acid catabolic process (24); L-methionine catabolic process (1); GABA catabolic process (2); L-cysteine catabolic process (2); trans-4-hydroxy-L-proline catabolic process (2); L-lysine catabolic process (10); D-amino acid catabolic process (2); L-alanine catabolic process (4); L-homocysteine catabolic process (2)
Aspect: biological process
Evidence codes: IBA biological aspect of ancestor; IEA electronic annotation

Genes annotated directly (1):
- IL4I1 (interleukin 4 induced 1): involved in, IBA

Genes annotated directly: involved in, IEA (13):
PRODH2, PRODH, ENOSF1, ETFB, PIPOX, LOC114670386, SEC61A2, GCDH, ALDH7A1, DAO, ETFA, CRYM, AADAT

Further genes annotated to more specific terms (84):
- GSTZ1 (glutathione S-transferase zeta 1)
- ECHS1 (enoyl-CoA hydratase, short chain 1)
- AGXT2 (alanine--glyoxylate aminotransferase 2)
- GLS (glutaminase)
- RIMKLA (ribosomal modification protein rimK like family member A)
- NOS2 (nitric oxide synthase 2)
- ALDH18A1 (aldehyde dehydrogenase 18 family member A1)
- HSD17B10 (hydroxysteroid 17-beta dehydrogenase 10)
- HMGCL (3-hydroxy-3-methylglutaryl-CoA lyase)
- ACAD8 (acyl-CoA dehydrogenase family member 8)
- BCKDHB (branched chain keto acid dehydrogenase E1 subunit beta)
- AGMAT (agmatinase (putative))
- BCAT1 (branched chain amino acid transaminase 1)
- AUH (AU RNA binding methylglutaconyl-CoA hydratase)
- ALDH5A1 (aldehyde dehydrogenase 5 family member A1)
- SHMT2 (serine hydroxymethyltransferase 2)
- ABAT (4-aminobutyrate aminotransferase)
- SDSL (serine dehydratase like)
- MTRR (5-methyltetrahydrofolate-homocysteine methyltransferase reductase)
- HIBCH (3-hydroxyisobutyryl-CoA hydrolase)
- ECHDC2 (enoyl-CoA hydratase domain containing 2)
- CDO1 (cysteine dioxygenase type 1)
- HAAO (3-hydroxyanthranilate 3,4-dioxygenase)
- FTCD (formimidoyltransferase cyclodeaminase)
- IDO1 (indoleamine 2,3-dioxygenase 1)
- DLST (dihydrolipoamide S-succinyltransferase)
- BCAT2 (branched chain amino acid transaminase 2)
- GLS2 (glutaminase 2)
- SHMT1 (serine hydroxymethyltransferase 1)
- HMGCLL1 (3-hydroxy-3-methylglutaryl-CoA lyase like 1)
- IVD (isovaleryl-CoA dehydrogenase)
- ARG1 (arginase 1)
- HDC (histidine decarboxylase)
- AFMID (arylformamidase)
- ACADSB (acyl-CoA dehydrogenase short/branched chain)
- OTC (ornithine transcarbamylase)
- GLDC (glycine decarboxylase)
- BCKDHA (branched chain keto acid dehydrogenase E1 subunit alpha)
- OAT (ornithine aminotransferase)
- DDO (D-aspartate oxidase)
- BLMH (bleomycin hydrolase)
- KYNU (kynureninase)
- LOC704978
- SDS (serine dehydratase)
- MCCC2 (methylcrotonyl-CoA carboxylase subunit 2)
- AMT (aminomethyltransferase)
- FAH (fumarylacetoacetate hydrolase)
- HPD (4-hydroxyphenylpyruvate dioxygenase)
- TDH (L-threonine dehydrogenase)
- HIBADH (3-hydroxyisobutyrate dehydrogenase)
- SLC25A44 (solute carrier family 25 member 44)
- ACMSD (aminocarboxymuconate semialdehyde decarboxylase)
- GPT (glutamic--pyruvic transaminase)
- DBT (dihydrolipoamide branched chain transacylase E2)
- GCSH (glycine cleavage system protein H)
- DDAH1 (dimethylarginine dimethylaminohydrolase 1)
- NOS1 (nitric oxide synthase 1)
- GLUD1 (glutamate dehydrogenase 1)
- NOS3 (nitric oxide synthase 3)
- AGXT (alanine--glyoxylate aminotransferase)
- TAT (tyrosine aminotransferase)
- DLD (dihydrolipoamide dehydrogenase)
- KMO (kynurenine 3-monooxygenase)
- UROC1 (urocanate hydratase 1)
- HAL (histidine ammonia-lyase)
- AMDHD1 (amidohydrolase domain containing 1)
- ASRGL1 (asparaginase and isoaspartyl peptidase 1)
- GOT2 (glutamic-oxaloacetic transaminase 2)
- HGD (homogentisate 1,2-dioxygenase)
- HOGA1 (4-hydroxy-2-oxoglutarate aldolase 1)
- TMEM91 (transmembrane protein 91)
- PYCR1 (pyrroline-5-carboxylate reductase 1)
- ALDH4A1 (aldehyde dehydrogenase 4 family member A1)
- PPM1K (protein phosphatase, Mg2+/Mn2+ dependent 1K)
- IDO2 (indoleamine 2,3-dioxygenase 2)
- AASS (aminoadipate-semialdehyde synthase)
- BGLAP (bone gamma-carboxyglutamate protein)
- ALDH6A1 (aldehyde dehydrogenase 6 family member A1)
- MAT1A (methionine adenosyltransferase 1A)
- TDO2 (tryptophan 2,3-dioxygenase)
- GCAT (glycine C-acetyltransferase)
- GPT2 (glutamic--pyruvic transaminase 2)
- PAH (phenylalanine hydroxylase)
- GOT1 (glutamic-oxaloacetic transaminase 1)
